Relations of Homo sapiens RBM39 in curated interaction databases, through Pathway Commons (part 2 of 2)

RBM39 interacts with PPIB (BioGRID) [PMID 28302793]; PPIE (BioGRID) [PMID 27684187, 28302793, 35271311]; PPIG (IntAct/BioGRID) [PMID 25416956, 35271311]; PPIH (BioGRID) [PMID 28302793, 35271311]; PPIL1 (BioGRID) [PMID 28302793, 35271311]; PPIL4 (BioGRID) [PMID 28302793]; PPM1A (BioGRID) [PMID 28302793]; PPP1CA (BioGRID) [PMID 28302793]; PPP1R10 (BioGRID) [PMID 35271311]; PPP1R8 (BioGRID) [PMID 35271311]; PPP2R1A (BioGRID) [PMID 28302793]; PPP2R2A (BioGRID) [PMID 28302793]; PPP3CB (BioGRID) [PMID 35271311]; PPWD1 (BioGRID) [PMID 35271311]; PQBP1 (BioGRID) [PMID 28302793, 35271311]; PRDM16 (BioGRID) [PMID 30462309]; PRDX1 (BioGRID) [PMID 28302793]; PRDX2 (BioGRID) [PMID 28302793]; PRDX3 (BioGRID) [PMID 28302793]; PRDX4 (BioGRID) [PMID 28302793]; PREX1 (BioGRID) [PMID 32203420]; PRKDC (BioGRID) [PMID 28302793]; PRKN (BioGRID) [PMID 32929329, 35256949, 35509820]; PRKRA (BioGRID) [PMID 28302793]; PRMT1 (BioGRID) [PMID 28302793, 34728620].
RBM39 interacts with PRMT5 (BioGRID) [PMID 28302793]; PRP4K (BioGRID) [PMID 35271311]; PRPF19 (BioGRID) [PMID 22939629, 28302793, 35271311]; PRPF3 (IntAct/BioGRID) [PMID 22365833, 28302793, 35271311]; PRPF31 (BioGRID) [PMID 28302793, 35271311]; PRPF38A (IntAct/BioGRID) [PMID 22365833, 28302793]; PRPF4 (BioGRID) [PMID 28302793, 35271311]; PRPF40A (IntAct/BioGRID) [PMID 22365833, 25416956, 28302793, 32814053]; PRPF6 (BioGRID) [PMID 28302793, 35271311]; PRPF8 (BioGRID) [PMID 28302793, 35271311]; PRPH (BioGRID) [PMID 28302793]; PRRC2A (BioGRID) [PMID 28302793]; PRRC2C (BioGRID) [PMID 28302793]; PSAT1 (BioGRID) [PMID 28302793]; PSIP1 (BioGRID) [PMID 28302793]; PSMA2 (BioGRID) [PMID 28302793]; PSMA4 (BioGRID) [PMID 28302793]; PSMA6 (BioGRID) [PMID 28302793]; PSMA8 (BioGRID) [PMID 28302793]; PSMB1 (BioGRID) [PMID 28302793]; PSMB10 (BioGRID) [PMID 35271311]; PSMB3 (BioGRID) [PMID 28302793]; PSMB6 (BioGRID) [PMID 28302793]; PSMC1 (BioGRID) [PMID 28302793]; PSMC3 (BioGRID) [PMID 28302793].
RBM39 interacts with PSMC4 (BioGRID) [PMID 28302793]; PSMC6 (BioGRID) [PMID 28302793]; PSMD1 (BioGRID) [PMID 28302793]; PSMD12 (BioGRID) [PMID 28302793]; PSMD3 (BioGRID) [PMID 28302793]; PSMD6 (BioGRID) [PMID 28302793]; PSME3 (BioGRID) [PMID 29934401, 35271311]; PSME3IP1 (BioGRID) [PMID 35271311]; PSPC1 (BioGRID) [PMID 28302793]; PTBP1 (BioGRID) [PMID 28302793]; PTBP3 (IntAct) [PMID 22575643]; PTCD3 (BioGRID) [PMID 28302793, 35271311]; PTK6 (BioGRID) [PMID 28302793]; PUF60 (BioGRID) [PMID 28302793]; PUM1 (BioGRID) [PMID 28302793]; PUM2 (BioGRID) [PMID 28302793]; PUM3 (BioGRID) [PMID 28302793]; PURA (BioGRID) [PMID 28302793]; RAB10 (BioGRID) [PMID 28302793]; RAB11A (BioGRID) [PMID 28302793]; RAB1A (BioGRID) [PMID 28302793]; RAB27A (IntAct/BioGRID) [PMID 30833792]; RAB2A (BioGRID) [PMID 28302793]; RAB7A (BioGRID) [PMID 28302793]; RACK1 (BioGRID) [PMID 28302793, 35271311].
RBM39 interacts with RALY (BioGRID) [PMID 22939629, 28302793]; RAN (BioGRID) [PMID 22939629, 28302793]; RAP1A (BioGRID) [PMID 28302793]; RARA (BioGRID) [PMID 28302793]; RBBP4 (BioGRID) [PMID 28302793, 37689310]; RBBP7 (BioGRID) [PMID 28302793, 37689310]; RBFOX1 (BioGRID) [PMID 28302793]; RBFOX2 (BioGRID) [PMID 28302793]; RBL2 (BIND) [PMID 10766737, 15525513]; RBM10 (BioGRID) [PMID 28302793]; RBM12B (BioGRID) [PMID 28302793]; RBM14 (BioGRID) [PMID 22939629, 26344197, 28302793]; RBM22 (BioGRID) [PMID 28302793, 35271311]; RBM23 (IntAct/BioGRID) [PMID 22365833, 28302793]; RBM25 (IntAct/BioGRID) [PMID 16051665, 22365833]; RBM4 (BioGRID) [PMID 28302793]; RBM42 (BioGRID) [PMID 35271311]; RBM45 (IntAct/BioGRID) [PMID 26979993]; RBM4B (BioGRID) [PMID 28302793]; RBM6 (BioGRID) [PMID 28302793]; RBM7 (BioGRID) [PMID 28302793]; RBM8A (BioGRID) [PMID 28302793, 35271311]; RBMX (BioGRID) [PMID 28302793, 35271311]; RC3H1 (BioGRID) [PMID 30209976]; RC3H2 (BioGRID) [PMID 30209976].
RBM39 interacts with RCC1 (BioGRID) [PMID 28302793]; RCHY1 (BioGRID) [PMID 34091597]; RCN1 (BioGRID) [PMID 28302793]; RCN2 (BioGRID) [PMID 28302793]; REL (IntAct/BioGRID) [PMID 25416956]; RIN3 (BioGRID) [PMID 32552912]; RIOK1 (BioGRID) [PMID 21081503]; RNF113A (IntAct/BioGRID) [PMID 22365833, 35819319]; RNF2 (BioGRID) [PMID 24457600]; RNPS1 (BioGRID) [PMID 26344197, 28302793, 35271311]; RP9P (BioGRID) [PMID 25416956]; RPA1 (BioGRID) [PMID 24332808, 28302793]; RPA2 (BioGRID) [PMID 24332808]; RPA3 (BioGRID) [PMID 24332808]; RPF2 (BioGRID) [PMID 28302793]; RPL10 (BioGRID) [PMID 28302793, 35271311]; RPL10A (BioGRID) [PMID 28302793, 35271311]; RPL10L (BioGRID) [PMID 28302793]; RPL11 (BioGRID) [PMID 28302793]; RPL12 (BioGRID) [PMID 28302793]; RPL13 (BioGRID) [PMID 28302793, 33961781, 35271311]; RPL13A (BioGRID) [PMID 28302793, 35271311]; RPL14 (BioGRID) [PMID 28302793, 35271311]; RPL15 (BioGRID) [PMID 28302793]; RPL17 (BioGRID) [PMID 28302793].
RBM39 interacts with RPL18 (BioGRID) [PMID 28302793, 35271311]; RPL18A (BioGRID) [PMID 28302793]; RPL19 (BioGRID) [PMID 28302793, 33961781]; RPL21 (BioGRID) [PMID 28302793]; RPL22 (BioGRID) [PMID 28302793, 35271311]; RPL23 (BioGRID) [PMID 28302793]; RPL23A (BioGRID) [PMID 28302793, 35271311]; RPL24 (BioGRID) [PMID 28302793, 35271311]; RPL26L1 (BioGRID) [PMID 28302793]; RPL27 (BioGRID) [PMID 28302793, 35271311]; RPL27A (BioGRID) [PMID 16051665, 28302793, 35271311]; RPL28 (BioGRID) [PMID 28302793]; RPL29 (BioGRID) [PMID 28302793]; RPL3 (BioGRID) [PMID 28302793, 35271311]; RPL30 (BioGRID) [PMID 28302793, 35271311]; RPL31 (BioGRID) [PMID 28302793, 35271311]; RPL32 (BioGRID) [PMID 28302793]; RPL34 (BioGRID) [PMID 28302793, 35271311]; RPL35 (BioGRID) [PMID 28302793, 35271311]; RPL35A (BioGRID) [PMID 28302793]; RPL36 (BioGRID) [PMID 28302793]; RPL36A (BioGRID) [PMID 28302793]; RPL37A (BioGRID) [PMID 28302793]; RPL38 (BioGRID) [PMID 28302793, 35271311]; RPL3L (BioGRID) [PMID 28302793].
RBM39 interacts with RPL4 (BioGRID) [PMID 28302793]; RPL5 (BioGRID) [PMID 28302793]; RPL6 (BioGRID) [PMID 28302793]; RPL7 (BioGRID) [PMID 28302793, 35271311]; RPL7A (BioGRID) [PMID 28302793]; RPL8 (BioGRID) [PMID 28302793]; RPL9 (BioGRID) [PMID 28302793, 35271311]; RPL9P7 (BioGRID) [PMID 28302793, 35271311]; RPL9P8 (BioGRID) [PMID 28302793, 35271311]; RPLP0 (BioGRID) [PMID 28302793, 35271311]; RPLP1 (BioGRID) [PMID 35271311]; RPLP2 (BioGRID) [PMID 28302793, 35271311]; RPN1 (BioGRID) [PMID 28302793]; RPN2 (BioGRID) [PMID 36168628]; RPS10 (BioGRID) [PMID 28302793]; RPS11 (BioGRID) [PMID 28302793, 35271311]; RPS12 (BioGRID) [PMID 35271311]; RPS13 (BioGRID) [PMID 16051665, 28302793]; RPS14 (BioGRID) [PMID 22939629, 28302793, 35271311]; RPS15A (BioGRID) [PMID 28302793, 35271311]; RPS16 (BioGRID) [PMID 28302793, 35271311]; RPS17 (BioGRID) [PMID 28302793]; RPS18 (BioGRID) [PMID 28302793, 35271311]; RPS19 (BioGRID) [PMID 28302793, 35271311]; RPS2 (BioGRID) [PMID 16051665, 28302793, 35271311].
RBM39 interacts with RPS20 (BioGRID) [PMID 28302793, 35271311]; RPS23 (BioGRID) [PMID 28302793, 35271311]; RPS24 (BioGRID) [PMID 28302793, 35271311]; RPS25 (BioGRID) [PMID 28302793, 35271311]; RPS26 (BioGRID) [PMID 28302793, 35271311]; RPS27A (BioGRID) [PMID 28302793]; RPS27L (BioGRID) [PMID 28302793, 35271311]; RPS28 (BioGRID) [PMID 28302793, 35271311]; RPS29 (BioGRID) [PMID 35271311]; RPS3 (BioGRID) [PMID 16051665, 28302793, 35271311]; RPS3A (BioGRID) [PMID 28302793, 35271311]; RPS4X (BioGRID) [PMID 28302793, 35271311]; RPS6 (BioGRID) [PMID 28302793, 35271311]; RPS7 (BioGRID) [PMID 28302793, 35271311]; RPS8 (BioGRID) [PMID 28302793, 35271311]; RPS9 (BioGRID) [PMID 28302793]; RPSA (BioGRID) [PMID 28302793, 35271311]; RRM2 (BioGRID) [PMID 28302793]; RRP12 (BioGRID) [PMID 28302793, 35271311]; RRP7A (BioGRID) [PMID 22939629]; RRS1 (BioGRID) [PMID 22939629, 28302793]; RSL1D1 (BioGRID) [PMID 28302793]; RTCB (BioGRID) [PMID 28302793]; RTRAF (BioGRID) [PMID 28302793]; RUNX1 (BioGRID) [PMID 28533407].
RBM39 interacts with RUVBL1 (BioGRID) [PMID 28302793]; S100A9 (BioGRID) [PMID 22939629]; SAFB (BioGRID) [PMID 28302793]; SAFB2 (BioGRID) [PMID 28302793, 35271311]; SAP18 (IntAct/BioGRID) [PMID 16051665, 22365833, 25416956, 28302793, 32296183, 33961781 and 1 more]; SAP30BP (IntAct/BioGRID) [PMID 22365833]; SAR1A (BioGRID) [PMID 28302793]; SARNP (BioGRID) [PMID 28302793]; SART1 (BioGRID) [PMID 28302793, 35271311]; SAV1 (BioGRID) [PMID 28302793]; SDCBP (IntAct/BioGRID) [PMID 25416956]; SEC16A (IntAct/BioGRID) [PMID 26496610]; SEC61A1 (BioGRID) [PMID 35271311]; SEC61G (BioGRID) [PMID 35271311]; SEPTIN2 (BioGRID) [PMID 22939629]; SEPTIN7 (BioGRID) [PMID 22939629]; SETD2 (BioGRID) [PMID 35271311]; SETSIP (BioGRID) [PMID 28302793]; SEZ6L2 (BioGRID) [PMID 28302793]; SF1 (IntAct/BioGRID) [PMID 26420826, 28302793]; SF3A1 (BioGRID) [PMID 28302793, 35271311]; SF3A2 (IntAct/BioGRID) [PMID 17332742, 28302793]; SF3A3 (BioGRID) [PMID 28302793, 35271311]; SF3B1 (BioGRID) [PMID 16051665, 28302793, 35271311]; SF3B2 (BioGRID) [PMID 28302793, 35271311].
RBM39 interacts with SF3B3 (BioGRID) [PMID 28302793, 35271311]; SF3B4 (IntAct/BioGRID) [PMID 25416956, 28302793, 35271311]; SF3B5 (BioGRID) [PMID 35271311]; SF3B6 (BioGRID) [PMID 28302793, 35271311]; SFN (BioGRID) [PMID 17361185]; SFPQ (BioGRID) [PMID 28302793]; SGPL1 (BioGRID) [PMID 35271311]; SH3GL2 (BioGRID) [PMID 28302793]; SHMT1 (BioGRID) [PMID 28302793]; SHMT2 (BioGRID) [PMID 28302793]; SIPA1L3 (BioGRID) [PMID 28302793]; SIRT6 (BioGRID) [PMID 34244565]; SIRT7 (BioGRID) [PMID 22586326]; SLC1A5 (BioGRID) [PMID 28302793]; SLC25A4 (BioGRID) [PMID 28302793]; SLC25A5 (BioGRID) [PMID 28302793]; SLC25A6 (BioGRID) [PMID 28302793]; SLC3A2 (BioGRID) [PMID 28302793]; SLC4A1AP (BioGRID) [PMID 35271311]; SLU7 (BioGRID) [PMID 28302793]; SMARCA4 (BIND) [PMID 15616580]; SMARCA5 (BioGRID) [PMID 28302793]; SMC3 (BioGRID) [PMID 28302793, 31010829]; SMN1 (BioGRID) [PMID 28302793]; SMN2 (BioGRID) [PMID 28302793].
RBM39 interacts with SMNDC1 (BioGRID) [PMID 28302793, 35271311]; SMU1 (BioGRID) [PMID 22939629, 28302793, 35271311]; SND1 (BioGRID) [PMID 16051665]; SNRNP200 (BioGRID) [PMID 16051665, 28302793, 35271311]; SNRNP40 (BioGRID) [PMID 28302793, 35271311, 37689310]; SNRNP70 (BioGRID) [PMID 26344197, 29802200]; SNRPA (BioGRID) [PMID 28302793]; SNRPA1 (BioGRID) [PMID 28302793, 35271311]; SNRPB (BioGRID) [PMID 28302793]; SNRPB2 (BioGRID) [PMID 28302793, 35271311]; SNRPC (BioGRID) [PMID 28302793]; SNRPD1 (BioGRID) [PMID 16051665, 28302793, 35271311]; SNRPD2 (BioGRID) [PMID 28302793, 35271311]; SNRPD3 (BioGRID) [PMID 28302793, 35271311]; SNRPE (BioGRID) [PMID 28302793]; SNRPF (BioGRID) [PMID 28302793, 35271311]; SNU13 (BioGRID) [PMID 22939629, 28302793, 35271311]; SNW1 (IntAct/BioGRID) [PMID 20467437, 28302793, 35271311]; SON (BioGRID) [PMID 26344197, 28302793, 35271311]; SP100 (IntAct/BioGRID) [PMID 25416956]; SPIN1 (BioGRID) [PMID 28302793]; SPIN2A (BioGRID) [PMID 28302793]; SPIN3 (BioGRID) [PMID 28302793]; SPRTN (BioGRID) [PMID 23254330, 33567341]; SPTAN1 (BioGRID) [PMID 28302793].
RBM39 interacts with SREK1 (IntAct/BioGRID) [PMID 26344197, 32296183]; SREK1IP1 (IntAct/BioGRID) [PMID 25416956]; SRPK1 (IntAct/BioGRID) [PMID 23602568, 28302793, 32707033, 35271311]; SRPK2 (IntAct/BioGRID) [PMID 22365833, 23602568, 25416956, 26167880, 28302793, 32707033 and 2 more]; SRPK3 (IntAct/BioGRID) [PMID 23602568, 32707033]; SRRM1 (BioGRID) [PMID 16051665, 16159877, 35271311]; SRRM2 (BioGRID) [PMID 16051665, 16159877, 28302793, 35271311]; SRRM4 (IntAct/BioGRID) [PMID 32296183]; SRRT (BioGRID) [PMID 28302793, 35271311]; SRSF1 (BioGRID) [PMID 16051665, 28302793]; SRSF10 (BioGRID) [PMID 28302793]; SRSF11 (IntAct/BioGRID) [PMID 25416956, 26344197, 28302793, 32296183]; SRSF2 (BioGRID) [PMID 28302793]; SRSF3 (BioGRID) [PMID 28302793]; SRSF4 (BioGRID) [PMID 28302793]; SRSF6 (BioGRID) [PMID 28302793, 33961781]; SRSF7 (BioGRID) [PMID 16051665, 28302793, 33961781]; SRSF9 (BioGRID) [PMID 28302793, 35271311]; SSB (BioGRID) [PMID 28302793]; SSR3 (BioGRID) [PMID 35271311]; SSR4 (BioGRID) [PMID 28302793]; SSRP1 (BioGRID) [PMID 28302793]; STAG2 (BioGRID) [PMID 31010829]; STAU1 (BioGRID) [PMID 28302793, 30948266, 35271311]; STAU2 (BioGRID) [PMID 28302793].
RBM39 interacts with STIP1 (BioGRID) [PMID 33239621]; STK3 (BioGRID) [PMID 35271311]; STK38 (BioGRID) [PMID 28302793]; STOML2 (BioGRID) [PMID 28302793]; STRAP (BioGRID) [PMID 28302793]; STXBP1 (BioGRID) [PMID 28302793]; SUGP1 (BioGRID) [PMID 35271311]; SUGP2 (BioGRID) [PMID 28302793]; SUGT1 (BioGRID) [PMID 35271311]; SUPT16H (BioGRID) [PMID 28302793]; SUZ12 (BioGRID) [PMID 24457600]; SVEP1 (BioGRID) [PMID 28302793]; SYNCRIP (BioGRID) [PMID 28302793, 35271311]; SYNE1 (BioGRID) [PMID 28302793]; SYNE2 (BioGRID) [PMID 28302793]; TADA2A (BioGRID) [PMID 20508642]; TAF1 (BIND) [PMID 12808131, 15899964]; TAF15 (BioGRID) [PMID 29884807]; TALDO1 (BioGRID) [PMID 28302793]; TARDBP (BioGRID) [PMID 20020773, 28302793]; TARS1 (BioGRID) [PMID 28302793]; TBR1 (BioGRID) [PMID 28302793]; TCERG1 (BioGRID) [PMID 35271311]; TCF3 (BioGRID) [PMID 22354994]; TCP1 (BioGRID) [PMID 28302793].
RBM39 interacts with TFAM (BioGRID) [PMID 28302793]; TFCP2 (BioGRID) [PMID 31501420]; TFIP11 (BioGRID) [PMID 35271311]; TFRC (BioGRID) [PMID 28302793]; THAP1 (IntAct/BioGRID) [PMID 25416956, 32296183]; THOC1 (BioGRID) [PMID 35271311]; THOC5 (BioGRID) [PMID 35271311]; THOC7 (BioGRID) [PMID 35271311]; THRAP3 (BioGRID) [PMID 28302793, 35271311, 35831314]; TJP2 (BioGRID) [PMID 28302793]; TKT (BioGRID) [PMID 28302793]; TLR3 (BioGRID) [PMID 28302793]; TMOD2 (BioGRID) [PMID 28302793]; TMOD3 (BioGRID) [PMID 28302793]; TMPO (BioGRID) [PMID 28302793]; TMX1 (BioGRID) [PMID 28302793]; TNPO3 (BioGRID) [PMID 28302793, 35271311]; TOE1 (IntAct/BioGRID) [PMID 22365833]; TOMM22 (BioGRID) [PMID 28302793]; TOP1 (BioGRID) [PMID 22939629, 28302793]; TOP2A (BioGRID) [PMID 28302793]; TOP2B (BioGRID) [PMID 28302793]; TP53 (BioGRID) [PMID 25144556, 32807901]; TPM1 (BioGRID) [PMID 28302793]; TRA2A (BioGRID) [PMID 28302793].
RBM39 interacts with TRA2B (BioGRID) [PMID 16051665, 28302793, 35271311]; TRIM14 (BioGRID) [PMID 29053956]; TRIM25 (BioGRID) [PMID 29117863, 31289203]; TRIM26 (BioGRID) [PMID 35271311]; TRIM28 (BioGRID) [PMID 28302793]; TRIM67 (BioGRID) [PMID 36215168]; TRMT112 (BioGRID) [PMID 22939629]; TRMT1L (BioGRID) [PMID 35271311]; TSR1 (BioGRID) [PMID 35271311]; TTC14 (IntAct/BioGRID) [PMID 22365833]; TTC33 (BioGRID) [PMID 35271311]; TUBA1A (BioGRID) [PMID 28302793]; TUBA1B (BioGRID) [PMID 28302793]; TUBA4A (BioGRID) [PMID 28302793]; TUBA8 (BioGRID) [PMID 28302793]; TUBAL3 (BioGRID) [PMID 28302793]; TUBB (BioGRID) [PMID 28302793]; TUBB1 (BioGRID) [PMID 28302793]; TUBB2A (BioGRID) [PMID 28302793]; TUBB3 (BioGRID) [PMID 28302793]; TUBB4A (BioGRID) [PMID 28302793]; TUBB4B (BioGRID) [PMID 28302793]; TUBB6 (BioGRID) [PMID 28302793]; TUFM (BioGRID) [PMID 28302793]; TXN (BioGRID) [PMID 28302793].
RBM39 interacts with TXNL4A (BioGRID) [PMID 35271311]; U2AF1 (BioGRID) [PMID 28302793]; U2AF2 (IntAct/BioGRID) [PMID 16051665, 22365833, 28302793]; U2SURP (BioGRID) [PMID 28302793]; UBA1 (BioGRID) [PMID 28302793]; UBA52 (BioGRID) [PMID 28302793]; UBAP2L (BioGRID) [PMID 28302793]; UBB (BioGRID) [PMID 28302793]; UBC (BioGRID) [PMID 16196087, 28302793]; UBE2O (BioGRID) [PMID 35271311]; UBL5 (BioGRID) [PMID 35271311]; UBR5 (BioGRID) [PMID 31365120]; UFL1 (BioGRID) [PMID 32807901]; UPF1 (BioGRID) [PMID 28302793]; UQCRC1 (BioGRID) [PMID 28302793]; UQCRC2 (BioGRID) [PMID 28302793]; UQCRFS1 (BioGRID) [PMID 35271311]; USP39 (BioGRID) [PMID 22939629, 28302793, 35271311]; USP7 (BioGRID) [PMID 36243803]; UTP14A (BioGRID) [PMID 22939629, 28302793]; VAPA (BioGRID) [PMID 34079125]; VARS1 (BioGRID) [PMID 28302793]; VAT1 (BioGRID) [PMID 28302793]; VCP (BioGRID) [PMID 28302793]; VDAC2 (BioGRID) [PMID 28302793].
RBM39 interacts with VIM (IntAct/BioGRID) [PMID 28302793, 30021884]; VTN (BioGRID) [PMID 22939629]; WAS (BioGRID) [PMID 28302793]; WBP11 (BioGRID) [PMID 28302793]; WBP4 (BioGRID) [PMID 28302793]; WDR1 (BioGRID) [PMID 28302793]; WDR18 (BioGRID) [PMID 28302793]; WDR76 (BioGRID) [PMID 31353912]; WDR77 (BioGRID) [PMID 28302793, 28977470]; WDR82 (BioGRID) [PMID 35271311]; WWOX (BioGRID) [PMID 24550385]; WWP2 (BioGRID) [PMID 31048545]; XAB2 (BioGRID) [PMID 28302793, 35271311]; XIAP (BioGRID) [PMID 28302793]; XPO1 (BioGRID) [PMID 28302793]; XRCC5 (BioGRID) [PMID 16051665, 28302793]; XRCC6 (BioGRID) [PMID 16051665, 28302793]; XRN2 (BioGRID) [PMID 28302793]; YAP1 (BioGRID) [PMID 30472188, 31501420]; YARS1 (BioGRID) [PMID 28302793]; YBX1 (BioGRID) [PMID 28302793]; YBX3 (BioGRID) [PMID 28302793, 35271311]; YLPM1 (BioGRID) [PMID 35271311]; YTHDF1 (BioGRID) [PMID 28302793]; YTHDF2 (BioGRID) [PMID 28302793].
RBM39 interacts with YWHAE (BioGRID) [PMID 28302793]; YWHAQ (BioGRID) [PMID 28302793]; YWHAZ (BioGRID) [PMID 28302793]; ZBTB22 (IntAct/BioGRID) [PMID 25416956]; ZBTB38 (BioGRID) [PMID 29490077]; ZBTB7A (BioGRID) [PMID 26446488]; ZC3H11A (BioGRID) [PMID 28302793, 35271311]; ZC3H14 (BioGRID) [PMID 28302793, 35271311]; ZC3H18 (BioGRID) [PMID 29298432, 35271311]; ZCCHC10 (IntAct/BioGRID) [PMID 22365833, 25416956]; ZCCHC3 (BioGRID) [PMID 28302793]; ZFR (BioGRID) [PMID 28302793]; ZMAT2 (BioGRID) [PMID 35271311]; ZNF326 (BioGRID) [PMID 28302793, 35271311]; ZNF468 (BioGRID) [PMID 28302793]; ZNF548 (BioGRID) [PMID 28302793]; ZNF746 (BioGRID) [PMID 25315684]; ZRANB1 (BioGRID) [PMID 35944360].
RBM39 is in a complex with ACIN1 (CORUM) [PMID 12226669]; ALYREF (CORUM) [PMID 12226669]; AQR (CORUM) [PMID 12226669]; BCAS2 (CORUM) [PMID 12226669]; BUD13 (CORUM) [PMID 12226669]; BUD31 (CORUM) [PMID 12226669]; CACTIN (CORUM) [PMID 12226669]; CD2BP2 (CORUM) [PMID 12226669]; CDC40 (CORUM) [PMID 12226669]; CDC5L (CORUM) [PMID 12226669]; CDK12 (CORUM) [PMID 12226669]; CFAP20 (CORUM) [PMID 12226669]; CIRBP (CORUM) [PMID 12226669]; CPSF6 (CORUM) [PMID 12226669]; CRNKL1 (CORUM) [PMID 12226669]; CTNNBL1 (CORUM) [PMID 12226669]; CWC15 (CORUM) [PMID 12226669]; CWC22 (CORUM) [PMID 12226669]; DDX17 (CORUM) [PMID 12226669]; DDX23 (CORUM) [PMID 12226669]; DDX39B (CORUM) [PMID 12226669]; DDX3X (CORUM) [PMID 12226669]; DDX41 (CORUM) [PMID 12226669]; DDX46 (CORUM) [PMID 12226669]; DDX5 (CORUM) [PMID 12226669].
RBM39 is in a complex with DHX15 (CORUM) [PMID 12226669]; DHX16 (CORUM) [PMID 12226669]; DHX38 (CORUM) [PMID 12226669]; DHX8 (CORUM) [PMID 12226669]; DHX9 (CORUM) [PMID 12226669]; DNAJC8 (CORUM) [PMID 12226669]; EFTUD2 (CORUM) [PMID 12226669]; EIF4A3 (CORUM) [PMID 12226669]; ESS2 (CORUM) [PMID 12226669]; HTATSF1 (CORUM) [PMID 12226669]; IGF2BP3 (CORUM) [PMID 12226669]; IK (CORUM) [PMID 12226669]; ISY1 (CORUM) [PMID 12226669]; LSM2 (CORUM) [PMID 12226669]; LSM3 (CORUM) [PMID 12226669]; LSM4 (CORUM) [PMID 12226669]; LSM6 (CORUM) [PMID 12226669]; LSM7 (CORUM) [PMID 12226669]; LUC7L3 (CORUM) [PMID 12226669]; MAGOH (CORUM) [PMID 12226669]; MFAP1 (CORUM) [PMID 12226669]; MOV10 (CORUM) [PMID 12226669]; MTREX (CORUM) [PMID 12226669]; NCBP1 (CORUM) [PMID 12226669]; NCBP2 (CORUM) [PMID 12226669].
RBM39 is in a complex with NUDT21 (CORUM) [PMID 12226669]; PABPC1 (CORUM) [PMID 12226669]; PAXBP1 (CORUM) [PMID 12226669]; PLRG1 (CORUM) [PMID 12226669]; PPIE (CORUM) [PMID 12226669]; PPIH (CORUM) [PMID 12226669]; PPIL1 (CORUM) [PMID 12226669]; PPIL2 (CORUM) [PMID 12226669]; PPIL3 (CORUM) [PMID 12226669]; PPM1G (CORUM) [PMID 12226669]; PPWD1 (CORUM) [PMID 12226669]; PRP4K (CORUM) [PMID 12226669]; PRPF18 (CORUM) [PMID 12226669]; PRPF19 (CORUM) [PMID 12226669]; PRPF3 (CORUM) [PMID 12226669]; PRPF31 (CORUM) [PMID 12226669]; PRPF4 (CORUM) [PMID 12226669]; PRPF40A (CORUM) [PMID 12226669]; PRPF6 (CORUM) [PMID 12226669]; PRPF8 (CORUM) [PMID 12226669]; PUF60 (CORUM) [PMID 12226669]; RBM15 (CORUM) [PMID 12226669]; RBM17 (CORUM) [PMID 12226669]; RBM22 (CORUM) [PMID 12226669]; RBM25 (CORUM) [PMID 12226669].
RBM39 is in a complex with RBM8A (CORUM) [PMID 12226669]; RNPS1 (CORUM) [PMID 12226669]; SART1 (CORUM) [PMID 12226669]; SF1 (CORUM) [PMID 12226669]; SF3A1 (CORUM) [PMID 12226669]; SF3A2 (CORUM) [PMID 12226669]; SF3A3 (CORUM) [PMID 12226669]; SF3B1 (CORUM) [PMID 12226669]; SF3B2 (CORUM) [PMID 12226669]; SF3B3 (CORUM) [PMID 12226669]; SF3B4 (CORUM) [PMID 12226669]; SF3B6 (CORUM) [PMID 12226669]; SLU7 (CORUM) [PMID 12226669]; SMNDC1 (CORUM) [PMID 12226669]; SMU1 (CORUM) [PMID 12226669]; SNRNP200 (CORUM) [PMID 12226669]; SNRNP27 (CORUM) [PMID 12226669]; SNRNP40 (CORUM) [PMID 12226669]; SNRNP70 (CORUM) [PMID 12226669]; SNRPA (CORUM) [PMID 12226669]; SNRPA1 (CORUM) [PMID 12226669]; SNRPB (CORUM) [PMID 12226669]; SNRPB2 (CORUM) [PMID 12226669]; SNRPC (CORUM) [PMID 12226669]; SNRPD1 (CORUM) [PMID 12226669].
RBM39 is in a complex with SNRPD2 (CORUM) [PMID 12226669]; SNRPD3 (CORUM) [PMID 12226669]; SNRPE (CORUM) [PMID 12226669]; SNRPF (CORUM) [PMID 12226669]; SNRPG (CORUM) [PMID 12226669]; SNU13 (CORUM) [PMID 12226669]; SNW1 (CORUM) [PMID 12226669]; SPEN (CORUM) [PMID 12226669]; SRRM1 (CORUM) [PMID 12226669]; SRRM2 (CORUM) [PMID 12226669]; SRRT (CORUM) [PMID 12226669]; SRSF1 (CORUM) [PMID 12226669]; SRSF11 (CORUM) [PMID 12226669]; SRSF2 (CORUM) [PMID 12226669]; SRSF3 (CORUM) [PMID 12226669]; SRSF4 (CORUM) [PMID 12226669]; SRSF5 (CORUM) [PMID 12226669]; SRSF6 (CORUM) [PMID 12226669]; SRSF7 (CORUM) [PMID 12226669]; SRSF9 (CORUM) [PMID 12226669]; SYF2 (CORUM) [PMID 12226669]; TCERG1 (CORUM) [PMID 12226669]; TFIP11 (CORUM) [PMID 12226669]; THOC1 (CORUM) [PMID 12226669]; THOC2 (CORUM) [PMID 12226669].
RBM39 is in a complex with THOC3 (CORUM) [PMID 12226669]; THOC5 (CORUM) [PMID 12226669]; THOC6 (CORUM) [PMID 12226669]; THOC7 (CORUM) [PMID 12226669]; TRA2B (CORUM) [PMID 12226669]; TRIR (CORUM) [PMID 12226669]; TXNL4A (CORUM) [PMID 12226669]; U2AF1 (CORUM) [PMID 12226669]; U2AF2 (CORUM) [PMID 12226669]; U2SURP (CORUM) [PMID 12226669]; USP39 (CORUM) [PMID 12226669]; VIRMA (CORUM) [PMID 12226669]; WBP11 (CORUM) [PMID 12226669]; WTAP (CORUM) [PMID 12226669]; XAB2 (CORUM) [PMID 12226669]; ZNF207 (CORUM) [PMID 12226669].